GO term: acetylcholine-gated channel complex
Species: Homo sapiens
Database: Gene Ontology annotations
Description: A homo- or hetero-pentameric protein complex that forms a transmembrane channel through which ions may pass in response to acetylcholine binding.
Identifier: GO:0005892
Synonyms: nicotinic acetylcholine-gated receptor-channel complex
Parent terms: is a monoatomic ion channel complex; is a plasma membrane signaling receptor complex
Aspect: cellular component
Evidence codes: IBA biological aspect of ancestor; IC inferred by curator; IDA direct assay; IEA electronic annotation; IMP mutant phenotype; IPI physical interaction; ISS sequence or structural similarity; NAS non-traceable author statement; TAS traceable author statement

Genes annotated directly (18):
- CHRFAM7A (CHRNA7 (exons 5-10) and FAM7A (exons A-E) fusion): part of, IBA
- CHRNA1 (cholinergic receptor nicotinic alpha 1 subunit): part of, IPI PMID:15701510; NAS PMID:15701510; TAS PMID:7619526; IBA; 2 more
- CHRNA10 (cholinergic receptor nicotinic alpha 10 subunit): part of, IDA PMID:11752216; NAS PMID:11752216
- CHRNA2 (cholinergic receptor nicotinic alpha 2 subunit): part of, IDA PMID:24467848; IDA PMID:8906617; IBA; IEA
- CHRNA3 (cholinergic receptor nicotinic alpha 3 subunit): part of, IDA PMID:11118490; IDA PMID:20881005; IDA PMID:31488329; IPI PMID:8663494; 4 more
- CHRNA4 (cholinergic receptor nicotinic alpha 4 subunit): part of, IPI PMID:12527804; IDA PMID:17132685; IDA PMID:20881005; IDA PMID:27698419; 5 more
- CHRNA5 (cholinergic receptor nicotinic alpha 5 subunit): part of, IC PMID:1542648; IDA PMID:20881005; IPI PMID:8663494; IBA; 1 more
- CHRNA6 (cholinergic receptor nicotinic alpha 6 subunit): part of, IDA PMID:16835356; IPI PMID:40175361; TAS PMID:8906617; IBA; 1 more
- CHRNA7 (cholinergic receptor nicotinic alpha 7 subunit): part of, IDA PMID:38161283; IDA PMID:8906617; IBA
- CHRNA9 (cholinergic receptor nicotinic alpha 9 subunit): part of, IDA PMID:11752216; NAS PMID:11752216; IDA PMID:25282151; NAS PMID:25282151; 1 more
- CHRNB1 (cholinergic receptor nicotinic beta 1 subunit): part of, IPI PMID:15701510; NAS PMID:15701510; IMP PMID:8872460; IBA; 1 more
- CHRNB2 (cholinergic receptor nicotinic beta 2 subunit): part of, IPI PMID:12527804; IDA PMID:16835356; IDA PMID:17132685; IDA PMID:20881005; 9 more
- CHRNB3 (cholinergic receptor nicotinic beta 3 subunit): part of, IDA PMID:11118490; IDA PMID:16835356; TAS PMID:7690916; IBA; 1 more
- CHRNB4 (cholinergic receptor nicotinic beta 4 subunit): part of, IDA PMID:11118490; TAS PMID:11742001; IDA PMID:16835356; IDA PMID:20881005; 7 more
- CHRND (cholinergic receptor nicotinic delta subunit): part of, IPI PMID:15701510; NAS PMID:15701510; TAS PMID:8872460; IBA; 1 more
- CHRNE (cholinergic receptor nicotinic epsilon subunit): part of, IPI PMID:15701510; TAS PMID:7531341; IBA
- CHRNG (cholinergic receptor nicotinic gamma subunit): part of, NAS PMID:15701510; IBA
- STXBP5 (syntaxin binding protein 5): part of, ISS
